GO term: mitochondrial ribosome
Species: Nakaseomyces glabratus CBS 138
Database: Gene Ontology annotations
Description: A ribosome found in the mitochondrion of a eukaryotic cell; contains a characteristic set of proteins distinct from those of cytosolic ribosomes.
Identifier: GO:0005761
Parent terms: is a organellar ribosome; part of mitochondrial matrix
Child terms with annotated genes: mitochondrial large ribosomal subunit (1); mitochondrial small ribosomal subunit (2)
Aspect: cellular component
Evidence codes: IEA electronic annotation

Genes annotated directly (1):
- MRPL4 (mitochondrial 54S ribosomal protein uL29m): located in, IEA

Further genes annotated to more specific terms (3):
LSU SSU VAR1
